microRNA set: RTP3
Species: Homo sapiens
Database: miEAA, NPInter mature

microRNAs (6):
hsa-miR-29a-3p, hsa-miR-29b-1-5p, hsa-miR-3149, hsa-miR-3164, hsa-miR-345-5p, hsa-miR-4256
